Organism: Homo sapiens
Source: PanglaoDB
Organ: Liver
Germ layer: Mesoderm

Canonical markers (38):
- PROK2 (prokineticin 2)
- ADGRE1 (adhesion G protein-coupled receptor E1)
- IRF7 (interferon regulatory factor 7)
- TIMD4 (T cell immunoglobulin and mucin domain containing 4)
- MMP13 (matrix metallopeptidase 13)
- FOLR2 (folate receptor beta)
- CLEC4G (C-type lectin domain family 4 member G)
- HFE (homeostatic iron regulator)
- LYZ (lysozyme)
- C1QB (complement C1q B chain)
- G6PD (glucose-6-phosphate dehydrogenase)
- SLC40A1 (solute carrier family 40 member 1)
- VDR (vitamin D receptor)
- TREM1 (triggering receptor expressed on myeloid cells 1)
- PLTP (phospholipid transfer protein)
- SPIC (Spi-C transcription factor)
- FTL (ferritin light chain)
- CSF1R (colony stimulating factor 1 receptor)
- MARCO (macrophage receptor with collagenous structure)
- CD14 (CD14 molecule)
- TLR9 (toll like receptor 9)
- CLEC4F (C-type lectin domain family 4 member F)
- C1QA (complement C1q A chain)
- DNASE1L3 (deoxyribonuclease 1L3)
- VSIG4 (V-set and immunoglobulin domain containing 4)
- TNF (tumor necrosis factor)
- TLR4 (toll like receptor 4)
- OSM (oncostatin M)
- CHIT1 (chitinase 1)
- CLEC4E (C-type lectin domain family 4 member E)
- CD38 (CD38 molecule)
- CCR5 (C-C motif chemokine receptor 5)
- MSR1 (macrophage scavenger receptor 1)
- GPIHBP1 (glycosylphosphatidylinositol anchored high density lipoprotein binding protein 1)
- STARD5 (StAR related lipid transfer domain containing 5)
- CLEC1B (C-type lectin domain family 1 member B)
- C1QC (complement C1q C chain)
- CD163 (CD163 molecule)

Other markers (7):
- MPO (myeloperoxidase)
- SLC11A1 (solute carrier family 11 member 1)
- MNDA (myeloid cell nuclear differentiation antigen)
- PPARD (peroxisome proliferator activated receptor delta)
- SLC15A3 (solute carrier family 15 member 3)
- IL1B (interleukin 1 beta)
- PPARA (peroxisome proliferator activated receptor alpha)

Cell type: Kupffer cells
